GO term: leukotriene receptor activity
Species: Macaca mulatta
Database: Gene Ontology annotations
Description: Combining with a leukotriene to initiate a change in cell activity. Leukotrienes are pharmacologically active substances with a set of three conjugated double bonds; some contain a peptide group based on cysteine.
Identifier: GO:0004974
Parent terms: is a icosanoid receptor activity
Child terms with annotated genes: cysteinyl leukotriene receptor activity (2); leukotriene B4 receptor activity (2)
Aspect: molecular function
Evidence codes: IEA electronic annotation

Genes annotated directly: enables, IEA (4):
- LTB4R (leukotriene B4 receptor)
- CYSLTR2 (cysteinyl leukotriene receptor 2)
- CYSLTR1 (cysteinyl leukotriene receptor 1)
- LTB4R2 (leukotriene B4 receptor 2)
